Set: methylation patterhn
Species: Homo sapiens
Database: Enrichr library Enrichr Users Contributed Lists 2020
Set type: gene lists contributed by users
Resource: https://maayanlab.cloud/Enrichr

Genes (221):
ABHD4, AHDC1, AKAP8L, ANKH, ANKRD52, ANKRD53, APOLD1, ARHGEF2, ARHGEF4, ARL4C, ARL9, ARSJ, ARTN, ATP6V0E2, AXIN2, BAHCC1, BANP, BCL2L15, BCOR, C2CD4A, CAST, CAV1, CBX1, CBX2, CCDC106,
CCDC116, CCDC88C, CD44, CD55, CDC40, CDC42, CDC50B, CFDP1, CHST1, CHST13, CISD3, CLCC1, CNNM2, CNP, CNTN1, COL11A2, CORO1B, CPNE9, CUL5, DAB2IP, DENND2C, DHRS7, DIXDC1, DNAJC2, DOK3,
DPEP2, EDARADD, EEPD1, EHMT2, EIF4E3, ELK3, EP400, F5, FAM110B, FAM117A, FAM78A, FES, FGF11, FGR, FLNB, FOXF2, FOXP1, FRAT1, FRMPD1, FTH1, G0S2, GNA15, GNB1L, GPR150, GPR85,
GRAMD1A, HDAC2, HIC1, HIVEP1, HK1, HK2, HLA-DQB1, HLA-DQB2, HOMER1, HOXB2, HOXB3, HOXC4, HTRA4, ICAM4, ID3, IFT172, IKZF2, IL13, IL20RB, ISL2, ITGA6, ITM2B, KCNA6, KCNIP2, KCTD13,
KIF14, KLHL22, LHFPL2, LIME1, LIPT1, LLGL2, LMTK3, LNX2, LONRF1, LTBP3, LYL1, MACROD1, MAMSTR, MAN1C1, MARVELD2, MCOLN3, MGP, MICA, MICB, MIR196A1, MLLT3, MMP14, MMS19, MSX1, NCOR2,
NDE1, NEDD9, NET1, NFIA, NFIL3, NME4, NR2F1, NUDT17, NUMA1, OSBPL9, PDCD6IP, PGLYRP2, PHLDB2, PIF1, PIK3R5, PINK1, PIP5K1C, POGZ, POLR3GL, PPP1R16A, PPP2R5C, PRDM16, PRDM8, PSMA7, PTGER2,
PTTG1IP, RAB19, RAB34, RAB38, RAP1A, RARA, RBM20, RHPN1, RIN1, RNF135, RNF180, RNF187, RNF207, ROCK2, RUSC1, SARM1, SCN8A, SCNN1A, SESN1, SGPP2, SIX3, SLC10A5, SLC25A29, SLC35E3, SNRPF,
SNX31, SORBS3, SQSTM1, SSBP4, STAT3, STAU2, SYNE1, TBC1D9, TET1, TEX14, TGFBI, TGFBR3, TGIF1, THUMPD2, TIAL1, TIRAP, TLK1, TMEM126B, TMEM184B, TNIP3, TNK2, TNRC18, TNRC6C, TOM1, TRAF3IP2,
TREML2, TRIM36, TRIM47, TRIP6, TSC22D2, TTC9, TTYH3, UBTD2, VAV3, WIPF1, WNT2B, XYLT1, YPEL3, ZBED4, ZC3H7A, ZFYVE21, ZNF148, ZNF219, ZNF362, ZNRF2, ZNRF3
